retinitis pigmentosa 20
Homo sapiens, Rat Genome Database disease ontology annotations

A retinitis pigmentosa that has material basis in mutation in the RPE65 gene on chromosome 1p31.

Identifier: DOID:0110353
Synonyms: RP20
Parent terms: is a autosomal recessive disease; is a retinitis pigmentosa
Evidence codes: EXP inferred from experiment; IAGP association of genotype and phenotype; ISS sequence or structural similarity

Genes annotated directly (1):
- RPE65 (retinoid isomerohydrolase RPE65): EXP from CTD; IAGP from ClinVar; IAGP from OMIM; 19 more
